# spicule retractor muscle

Organism: Caenorhabditis elegans
Source: Alliance of Genome Resources curated wild-type expression

Genes expressed here (19):
- ace-1 (Acetylcholinesterase 1): (Nematoda Life Stage, in situ reporter) PMID:10438595
- egl-5 (Homeobox protein egl-5): (Nematoda Life Stage, immunohistochemistry) PMID:10049576
- etr-1 (RRM domain-containing protein): (Nematoda Life Stage, in situ reporter) PMID:10556089
- F25H8.16 (ncRNA): (Nematoda Life Stage, in situ reporter) PMID:29481869
- gsa-1 (Guanine nucleotide-binding protein G(s) subunit alpha): (Nematoda Life Stage, in situ reporter) PMID:9272860
- itr-1 (Inositol 1,4,5-trisphosphate receptor itr-1): (Nematoda Life Stage, in situ reporter) PMID:15958491
- lev-11 (Levamisole resistant protein 11;Tropomyosin;Tropomyosin isoforms a/b/d/f;Tropomyosin isoforms c/e): (Nematoda Life Stage, in situ reporter) PMID:7666414
- plc-3 (1-phosphatidylinositol 4,5-bisphosphate phosphodiesterase gamma plc-3): (Nematoda Life Stage, in situ reporter) PMID:18604269
- plx-1 (Sema domain-containing protein): (Nematoda Life Stage, in situ reporter) PMID:15073148
- smp-1 (Sema domain-containing protein;Semaphorin-1A): (Nematoda Life Stage, in situ reporter) PMID:11959817
- tni-3 (Troponin I 3): (Nematoda Life Stage, RNA in situ) PMID:14747334
- unc-103 (Cyclic nucleotide-binding domain-containing protein;Potassium voltage-gated channel unc-103): (Nematoda Life Stage, in situ reporter) PMID:16399684
- unc-38 (Acetylcholine receptor subunit alpha-type unc-38): (Nematoda Life Stage, in situ reporter) PMID:21423722
- unc-43 (Calcium/calmodulin-dependent protein kinase II association-domain domain-containing protein;Calcium/calmodulin-dependent protein kinase type II): (Nematoda Life Stage, in situ reporter) PMID:17941711
- unc-45 (UNC-45/Cro1/She4 central domain-containing protein): (Nematoda Life Stage, in situ reporter) PMID:10648570
- unc-53 (Adapter protein unc-53;Calponin-homology (CH) domain-containing protein): (Nematoda Life Stage, in situ reporter) PMID:12091307
- unc-55 (Nuclear hormone receptor unc-55): (Nematoda Life Stage, in situ reporter) PMID:18652814
- unc-63 (Acetylcholine receptor subunit alpha-type unc-63): (Nematoda Life Stage, in situ reporter) PMID:21423722
- Y39B6A.9 (Glycine-rich cell wall structural protein 1.8-like): (Nematoda Life Stage, in situ reporter) PMID:15987632

Identifier: WBbt:0005827
Parent terms: is a spicule muscle
